# MEHMO syndrome

Organism: Saccharomyces cerevisiae S288C
Source: Alliance of Genome Resources disease annotations
Evidence codes: IEA electronic annotation; IMP mutant phenotype; ISS sequence or structural similarity

A syndromic X-linked intellectual disability characterized by severe intellectual deficit, epilepsy, microcephaly, hypogenitalism and obesity with variable occurrence of growth delay and diabetes that has material basis in hemizygous mutation in the EIF2S3 gene on chromosome Xp22.

Associated genes (1):
- GCD11 (translation initiation factor eIF2 subunit gamma): implicated, IMP PMID:30517694; ISS based on EIF2S3 (Hsa) PMID:28055140; ISS based on EIF2S3 (Hsa) PMID:30517694 | implicated via orthology, IEA based on EIF2S3 (Hsa)

Identifier: DOID:0060801
Synonyms: Borck type of X-linked syndromic mental retardation; EIF2S3-RELATED CONDITION; MEHMO; mental retardation, epileptic seizures, hypogonadism and hypogenitalism, microcephaly, and obesity; MRXS20; MRXS25
Parent terms: is a syndromic X-linked intellectual disability; is a X-linked recessive disease; is a microcephaly; is a epilepsy; is a hypogonadism; is a syndrome; is a obesity
